Organism: Homo sapiens
Source: Harmonizome dataset GeneRIF Biological Term Annotations
Set type: biological term
Association: gene-biological term associations from literature-supported statements describing functions of genes
Measurement: association by literature curation

Genes (37):
PRL, TP53, IRF1, MAPK3, CRK, THPO, IL6, MAPK1, TLR4, RLN3, MAP3K5, PECAM1, ARX, HMGCL, EGFR, SOD1, APOA1, CSF3, BCL2, CASP3, P2RY2, ADIPOQ, TJP1, HDAC6, SPHK1,
APC, BAX, C9orf72, BRAF, COMT, HSPA1B, AHR, ITPR1, F3, S100A4, VCAM1, CXCR3

Gene set: phenomena
